Organism: Mus musculus
Source: SMPDB, Enrichment Map gene sets
Note: members projected from human orthologs

Genes (5):
Coq6 Coq7 Coq3 Coq5 Coq2

Pathway: Ubiquinone Biosynthesis
Identifier: SMP0000065
